Disease: trichorhinophalangeal syndrome type I
Species: Homo sapiens
Database: GenCC gene-disease validity submissions
Identifier: MONDO:0008596

Genes (1):
- TRPS1 (transcriptional repressor GATA binding 1): definitive (autosomal dominant, G2P) PMID:10615131 PMID:11112658; strong (autosomal dominant, PanelApp Australia) PMID:10615131 PMID:11112658
